Organism: Homo sapiens
Source: Probes & Drugs

Targets (5):
- CHRM1 (cholinergic receptor muscarinic 1): antagonist; biochemical pActivity 10.15
- CHRM2 (cholinergic receptor muscarinic 2): antagonist; biochemical pActivity 10.3
- CHRM3 (cholinergic receptor muscarinic 3): antagonist; biochemical pActivity 10.7
- CHRM4 (cholinergic receptor muscarinic 4): antagonist; biochemical pActivity 10.4
- CHRM5 (cholinergic receptor muscarinic 5): antagonist; biochemical pActivity 10.0

Compound: TIOTROPIUM
